Relations of Homo sapiens ZNF281 in MSigDB transcription factor motif sets, through Pathway Commons

ZNF281 has its expression controlled by ALX1; CRX; EGR2; GTF3A; MEF2A; MEIS1; MYB; MYOG; NRF1; PITX2; SP1; STAT5A; STAT6; TFAP2A; TFAP2C; TFDP1; TRAF4; ZHX2.